Organism: Homo sapiens
Source: DSigDB
Evidence: PubChem bioassay activity

Targets (3):
- GFER (growth factor, augmenter of liver regeneration)
- ITGA4 (integrin subunit alpha 4)
- SENP8 (SUMO peptidase family member, NEDD8 specific)

Compound: aromadendrin
